GAD Gene-Disease Associations
Organism: Homo sapiens
Source: Harmonizome
Gene-disease associations curated from genetic association studies

## adenocarcinoma; metaplasia; peptic ulcer; stomach neoplasms
disease cluster belonging to disease group cancer (Genetic Association Database)
Genes: IL1B, IL1RN

## gastritis, hypertrophic; helicobacter infections; stomach neoplasms
disease cluster belonging to disease group cancer (Genetic Association Database)
Genes: TNF

## hyperostosis; ossification of posterior longitudinal ligament; spondylitis, ankylosing; uveitis
disease cluster belonging to disease group unknown (Genetic Association Database)
Genes: COL6A1

## asthma or atopy
disease cluster belonging to disease group immune (Genetic Association Database)
Genes: CCR5

## coronary heart disease in younger individuals.
disease cluster belonging to disease group cardiovascular (Genetic Association Database)
Genes: CYBA

## lymphoma, malignant
disease cluster belonging to disease group cancer (Genetic Association Database)
Genes: IL1A, IL1B, IL1RN, MPO, MTHFR, MTR

## lacunar infarction
disease cluster belonging to disease group other (Genetic Association Database)
Genes: IL6

## alzheimer disease; alzheimer's disease; dementia; diabetes mellitus; hypercholesterolemia; metabolic syndrome x
disease cluster belonging to disease group metabolic (Genetic Association Database)
Genes: APOE

## migraine disorders; migraine with aura; migraine without aura
disease cluster belonging to disease group neurological (Genetic Association Database)
Genes: IL6

## breast neoplasms; breast neoplasms, male; mammary neoplasms; neoplasms; ovarian neoplasm; ovarian neoplasms
disease cluster belonging to disease group cancer (Genetic Association Database)
Genes: BRCA1, BRCA2

## food hypersensitivity
A hypersensitivity reaction type I disease that is an abnormal response to a food, triggered by the body's immune system. (Human Disease Ontology, DOID_3044)
Genes: CD14, IL10, NAT2, TGFB1

## prostatic hyperplasia; prostate cancer
disease cluster belonging to disease group cancer (Genetic Association Database)
Genes: CCND1, CYP17A1, IGF1, LPL, SRD5A2

## alzheimer disease; amnesia
disease cluster belonging to disease group neurological (Genetic Association Database)
Genes: BDNF

## heart defects, congenital; heart septal defects, ventricular
disease cluster belonging to disease group cardiovascular (Genetic Association Database)
Genes: NKX2-5

## goiter, nodular; thyrotoxicosis
disease cluster belonging to disease group unknown (Genetic Association Database)
Genes: GNAS, TSHR

## carotid artery stenosis; carotid stenosis; graft occlusion, vascular
disease cluster belonging to disease group cardiovascular (Genetic Association Database)
Genes: MBL2

## adenocarcinoma; carcinoma, squamous cell; esophageal neoplasms; gastritis, atrophic; gastrointestinal neoplasms; helicobacter infections
disease cluster belonging to disease group cancer (Genetic Association Database)
Genes: PSCA

## myeloblastic leukemias
disease cluster belonging to disease group cancer (Genetic Association Database)
Genes: RUNX1

## diabetes, type 1; addison's disease; hashimoto's thyroiditis
disease cluster belonging to disease group immune (Genetic Association Database)
Genes: PTPN22

## lipoproteins and hdl
disease cluster belonging to disease group metabolic (Genetic Association Database)
Genes: ABCA1, CETP, ESR1, LIPC, LPL, SCARB1

## beta thalassemia; beta-thalassemia; hepatic veno-occlusive disease
disease cluster belonging to disease group hematological (Genetic Association Database)
Genes: GSTM1, GSTT1

## epilepsy, idiopathic generalized
disease cluster belonging to disease group neurological (Genetic Association Database)
Genes: ME2

## left ventricular mass; left ventricular wall thickness
disease cluster belonging to disease group cardiovascular (Genetic Association Database)
Genes: ESR1, ESR2

## diabetes mellitus, insulin-dependent; diabetes mellitus, type 1; diabetic ketoacidosis
disease cluster belonging to disease group unknown (Genetic Association Database)
Genes: HNF1A

## hypertension; left ventricular function
disease cluster belonging to disease group cardiovascular (Genetic Association Database)
Genes: CYP4A11

## carotid artery damage
disease cluster belonging to disease group cardiovascular (Genetic Association Database)
Genes: PON1

## glomerulonephritis; hypertension; kidney failure, chronic
disease cluster belonging to disease group cardiovascular (Genetic Association Database)
Genes: MYH9

## body weight; weight gain
disease cluster belonging to disease group unknown (Genetic Association Database)
Genes: DRD2, FTO, HTR2C

## aids-related opportunistic infections; cytomegalovirus retinitis; encephalomyelitis; hiv infections; hypersensitivity; mycobacterium avium-intracellulare infection; [x]human immunodeficiency virus disease
disease cluster belonging to disease group infection (Genetic Association Database)
Genes: HLA-A, HLA-B, IL6, TNF

## angina pectoris; coronary artery disease; myocardial infarction
disease cluster belonging to disease group cardiovascular (Genetic Association Database)
Genes: NQO1

